Organism: Homo sapiens
Source: Rat Genome Database disease ontology annotations
Evidence codes: EXP inferred from experiment; IAGP association of genotype and phenotype; ISS sequence or structural similarity

Genes annotated directly (5):
- EFEMP2 (EGF-like fibulin extracellular matrix protein 2): IAGP PMID:22943132
- EMILIN1 (elastin microfibril interfacer 1): IAGP from ClinVar
- MUS81 (MUS81 structure-specific endonuclease subunit): ISS from MouseDO
- SLC2A10 (solute carrier family 2 member 10): EXP from CTD; IAGP from ClinVar; IAGP from OMIM; 11 more
- UTP20 (UTP20 small subunit processome component): IAGP from ClinVar PMID:25741868

Disease: arterial tortuosity syndrome
A connective tissue disease that is characterized by elongation and generalized tortuosity of the major arteries including the aorta.
Identifier: DOID:0050645
Synonyms: arterial tortuosity; ATS; SLC2A10-RELATED CONDITION
Parent terms: is a syndrome; is a connective tissue disease; is a Vascular Malformations; is a Joint Instability; is a Genetic Skin Diseases
